Organism: Homo sapiens
Source: Harmonizome dataset NURSA Protein Complexes
Set type: protein complex
Association: protein-protein complex associations by identification of protein in complex recovered using IP-MS
Measurement: protein complex by immuno-precipitation followed by mass spectrometry

Genes (254):
DDX19A, CAND1, PRDX1, STIP1, PDXDC1, PRPF19, TCP1, DDX3Y, FEN1, RPS2, TMPO, PPP1CC, PLOD3, ADAM22, CLTC, SAR1A, HUWE1, YWHAE, EPRS1, CCT8, TPD52L2, TUBA1B, NPM1, HNRNPH2, VIRMA,
EIF4A2, S100A7, UBA1, HSPA9, HNRNPAB, DNM2, DDX3X, FABP5, GARS1, HSP90AA1, HSPH1, RAN, FBXO30, MKI67, GATAD2B, HDGF, TAGLN2, ACTL6A, UBE2K, PRDX6, GAPDH, HNRNPU, SMC2, PNN, YWHAB,
LTBP1, CBR1, PSME3, EIF3A, PDIA4, HNRNPA1, TPI1, HMGB2, SACK1G, HSPA8, DSG1, DCD, CKAP5, SNX21, AHNAK, LDHB, AARS1, PTBP1, NUCLEOLIN, RANBP1, CNOT9, RPS8, LARS1, TUBA3E, CLASP1,
HNRNPC, SEPTIN9, PARP1, MYH9, DSP, RIF1, ENO1, ANXA2, ZNF462, LDHA, MTA2, RPS4Y1, EHHADH, RAB7A, ANP32B, HSPA6, EEF1D, SFPQ, NONO, CSTA, DHX9, RPL7, IQGAP1, RAB41, GANAB,
SF3B1, BAG2, PEBP1, HNRNPA0, GAPVD1, NDRG1, CCT3, PGK1, TRIP13, FUBP3, TUBB3, GTF3C1, ACLY, VARS1, GTF2I, PCBP1, PRMT1, FAM161A, RPL13, TPX2, TUBB, UTP14A, USO1, SF3A1, MSN,
HNRNPD, FLYWCH2, SMARCA5, SNRPB2, XRCC6, SMARCB1, HNRNPR, ERP29, SERPINB1, ACTB, HSP90AB1, PRDX2, ACTN4, YWHAZ, MAD1L1, LMNA, SNRNP200, PRKCSH, EZR, TPT1, KDM1A, GCN1, SND1, TOP2A, MOB1A,
CACYBP, B3GLCT, TUBB4B, RBM10, PTBP2, NAT10, NSUN2, EEF1A2, LOC100130283, VCP, RAB33B, SF3B3, RPS3, SHROOM3, SMC1A, ANXA5, RPSA, PSMB6, MATR3, EIF4A3, API5, ACTC1, EFTUD2, MYH10, RUVBL2,
VIM, BAZ2B, SET, HCFC1, CCDC175, PBRM1, HSPA1L, SNRPA1, TCOF1, ELAVL1, RPS27A, RPS7, FLG2, PKM, MTHFD1, ANXA1, PFKP, HSPA1B, HNRNPM, ARHGEF2, HSPB1, TALDO1, GPI, SPIRE2, JUP,
EEF1G, RUVBL1, G6PD, ANXA7, TAGLN3, PSMB3, FUBP1, NUMA1, NIBAN2, RPL10, CCAR2, ST13, SMARCC1, HNRNPK, YWHAQ, MAGED2, RPLP0, TKT, RPL10A, NUDT21, DDX5, DDX50, SEPTIN2, TOP2B, FLNA,
HSPA4, HSP90B1, ALDOA, PCBP2, NACA, EEF1A1, RBMXL1, IPO7, DDB1, FASN, SPR, PHGDH, DDX39A, PSMB4, LRRC40, KPNB1, SMC3, EEF1B2P3, YWHAG, HSPA5, KHSRP, DDX17, HNRNPH3, FTH1, ANAPC4,
HSPD1, EEF2, TARDBP, KIF23

Gene list: BL1870 (TRIP4)
